Gene list: PMC4342183 F3
Species: Homo sapiens
Database: Enrichr library PFOCR Pathways 2023
Study: PMC4342183
Set type: genes read from a pathway figure of a published paper
Resource: https://pfocr.wikipathways.org/

Genes (35):
APC, BUB1, BUB3, CDC20, CDC25A, CDC7, CDH1, CDK1, CDK2, CDK4, CDK6, CDK7, DBF4, E2F1, E2F4, GSK3B, MCM3, MCM4, MCM6, MCM7, MDM2, MPST, MYT1, ORC2, ORC3,
PCNA, PLK1, RAD21, SKP2, SMAD2, SMAD3, SMAD4, SMC3, STAG1, STAG2
